Relations of Homo sapiens RRP8 in curated interaction databases, through Pathway Commons

RRP8 interacts with ABT1 (BioGRID) [PMID 33961781]; ADARB1 (BioGRID) [PMID 33961781]; ANLN (BioGRID) [PMID 31586073]; ANOS1 (BioGRID) [PMID 33961781]; APOBEC3C (BioGRID) [PMID 33961781]; ATP5IF1 (BioGRID) [PMID 33961781]; BET1 (IntAct/BioGRID) [PMID 29568061]; BRIX1 (IntAct/BioGRID) [PMID 28514442, 33961781]; C8orf33 (IntAct/BioGRID) [PMID 28514442, 33961781]; CBX6 (BioGRID) [PMID 33961781]; CCDC137 (IntAct/BioGRID) [PMID 28514442, 33961781]; CCDC140 (BioGRID) [PMID 33961781]; CEBPZ (IntAct/BioGRID) [PMID 28514442, 33961781]; CENPC (IntAct/BioGRID) [PMID 28514442, 33961781]; CENPL (IntAct/BioGRID) [PMID 28514442]; CENPU (IntAct/BioGRID) [PMID 28514442, 33961781]; CENPV (IntAct/BioGRID) [PMID 28514442, 33961781]; CHMP4B (BioGRID) [PMID 31586073]; CIT (BioGRID) [PMID 31586073]; CNBP (IntAct/BioGRID) [PMID 28514442, 33961781]; DCPS (BioGRID) [PMID 29478914]; DDX21 (BioGRID) [PMID 33961781]; DDX24 (IntAct/BioGRID) [PMID 28514442, 33961781]; DDX27 (IntAct/BioGRID) [PMID 28514442, 33961781]; DDX31 (IntAct/BioGRID) [PMID 28514442, 33961781].
RRP8 interacts with DDX50 (IntAct/BioGRID) [PMID 28514442, 33961781]; DDX51 (IntAct/BioGRID) [PMID 28514442, 33961781]; DDX52 (IntAct/BioGRID) [PMID 28514442]; DDX54 (IntAct/BioGRID) [PMID 28514442, 33961781]; DDX56 (BioGRID) [PMID 33961781]; DGCR8 (IntAct/BioGRID) [PMID 28514442, 33961781]; DGKZ (BioGRID) [PMID 33961781]; DHX30 (IntAct/BioGRID) [PMID 28514442, 33961781]; DHX37 (BioGRID) [PMID 33961781]; DKC1 (IntAct/BioGRID) [PMID 28514442]; DNAJC9 (BioGRID) [PMID 33957083]; DNPEP (BioGRID) [PMID 33961781]; DOT1L (BioGRID) [PMID 35850772]; DVL3 (IntAct/BioGRID) [PMID 32296183]; EBNA1BP2 (IntAct/BioGRID) [PMID 28514442, 33961781]; ECT2 (BioGRID) [PMID 31586073]; EIF2AK2 (IntAct/BioGRID) [PMID 32707033, 33961781]; ESR1 (IntAct/BioGRID) [PMID 31527615]; ESR2 (BioGRID) [PMID 29509190]; FAU (BioGRID) [PMID 33961781]; FBL (IntAct/BioGRID) [PMID 29568061]; FBXO32 (BioGRID) [PMID 33462405]; FGF13 (BioGRID) [PMID 33961781]; FGF8 (IntAct/BioGRID) [PMID 28514442, 33961781]; FGFBP1 (BioGRID) [PMID 33961781].
RRP8 interacts with FLT3 (IntAct/BioGRID) [PMID 35384245]; FTSJ3 (IntAct/BioGRID) [PMID 28514442, 33961781]; FXR1 (IntAct/BioGRID) [PMID 28514442, 33961781]; FXR2 (IntAct/BioGRID) [PMID 28514442]; GLYR1 (IntAct/BioGRID) [PMID 28514442, 33961781]; GNL2 (IntAct/BioGRID) [PMID 28514442]; GPATCH4 (IntAct/BioGRID) [PMID 28514442, 33961781]; GRSF1 (BioGRID) [PMID 32877691]; GTPBP4 (IntAct/BioGRID) [PMID 28514442, 33961781]; GZF1 (BioGRID) [PMID 33961781]; H1-1 (IntAct/BioGRID) [PMID 28514442, 33961781]; H1-2 (BioGRID) [PMID 33961781]; H1-3 (BioGRID) [PMID 33961781]; H1-4 (IntAct/BioGRID) [PMID 28514442, 33961781]; H1-5 (BioGRID) [PMID 33961781]; H1-6 (IntAct/BioGRID) [PMID 28514442]; H1-8 (BioGRID) [PMID 33961781]; H2AB2 (BioGRID) [PMID 33961781]; H2AB3 (BioGRID) [PMID 33961781]; H3-3A (IntAct) [PMID 18485871]; H3-3B (IntAct) [PMID 18485871]; H3C13 (IntAct) [PMID 18485871]; H3C14 (IntAct) [PMID 18485871]; H3C15 (IntAct) [PMID 18485871]; H4C1 (BioGRID) [PMID 30804502].
RRP8 interacts with H4C11 (BioGRID) [PMID 30804502]; H4C12 (BioGRID) [PMID 30804502]; H4C13 (BioGRID) [PMID 30804502]; H4C14 (BioGRID) [PMID 30804502]; H4C15 (BioGRID) [PMID 30804502]; H4C16 (BioGRID) [PMID 30804502]; H4C2 (BioGRID) [PMID 30804502]; H4C3 (BioGRID) [PMID 30804502]; H4C4 (BioGRID) [PMID 30804502]; H4C5 (BioGRID) [PMID 30804502]; H4C6 (BioGRID) [PMID 30804502]; H4C8 (BioGRID) [PMID 30804502]; H4C9 (BioGRID) [PMID 30804502]; HDDC3 (BioGRID) [PMID 33961781]; HERC5 (IntAct/BioGRID) [PMID 28514442, 33961781]; HIF1AN (IntAct/BioGRID) [PMID 26972000]; HMGN4 (BioGRID) [PMID 33961781]; HNF4A (BIND) [PMID 14988562]; HNRNPCL2 (BioGRID) [PMID 33961781]; IFI16 (BioGRID) [PMID 25693804]; IL17B (BioGRID) [PMID 33961781]; ILF2 (IntAct/BioGRID) [PMID 26186194, 28514442, 33961781]; ILF3 (BioGRID) [PMID 33961781]; ILK (IntAct/BioGRID) [PMID 26496610]; IMPACT (BioGRID) [PMID 33961781].
RRP8 interacts with KIF14 (BioGRID) [PMID 31586073]; KIF23 (BioGRID) [PMID 31586073]; KNOP1 (IntAct/BioGRID) [PMID 28514442, 33961781]; LIN28B (BioGRID) [PMID 33961781]; LLPH (BioGRID) [PMID 33961781]; LMNA (BioGRID) [PMID 35271311]; LMNB1 (BioGRID) [PMID 35271311]; LYAR (BioGRID) [PMID 33961781]; MACROH2A2 (IntAct/BioGRID) [PMID 28514442, 33961781]; MAGEB2 (BioGRID) [PMID 33961781]; MAK16 (IntAct/BioGRID) [PMID 28514442, 33961781]; MAP3K14 (IntAct/BioGRID) [PMID 32707033]; MECP2 (IntAct/BioGRID) [PMID 28514442, 33961781]; MEN1 (BioGRID) [PMID 35850772]; MEOX2 (BioGRID) [PMID 32296183]; MNDA (IntAct/BioGRID) [PMID 25665578]; MS4A6A (IntAct) [PMID 31413325]; MTPAP (BioGRID) [PMID 33961781]; MYBBP1A (IntAct/BioGRID) [PMID 28514442, 33961781]; MYC (BioGRID) [PMID 36424410]; NAT10 (IntAct/BioGRID) [PMID 28514442]; NEIL1 (BioGRID) [PMID 33961781]; NEPRO (IntAct/BioGRID) [PMID 28514442, 33961781]; NIFK (IntAct/BioGRID) [PMID 26186194, 28514442, 34079125]; NMNAT1 (IntAct/BioGRID) [PMID 28514442, 33961781].
RRP8 interacts with NOC2L (IntAct/BioGRID) [PMID 28514442, 33961781]; NOC3L (BioGRID) [PMID 33961781]; NOC4L (IntAct/BioGRID) [PMID 28514442]; NOL12 (IntAct/BioGRID) [PMID 26186194, 28514442, 33961781]; NOL6 (IntAct/BioGRID) [PMID 28514442, 33961781]; NOM1 (BioGRID) [PMID 33961781]; NOP14 (IntAct/BioGRID) [PMID 28514442]; NOP2 (BioGRID) [PMID 33961781]; NOP53 (IntAct/BioGRID) [PMID 28514442, 33961781]; NOP56 (BioGRID) [PMID 34079125]; NPM1 (IntAct/BioGRID) [PMID 26186194, 28514442, 33961781, 35271311]; NPM3 (BioGRID) [PMID 33961781]; NR3C1 (BioGRID) [PMID 31182584]; NSD2 (IntAct/BioGRID) [PMID 28514442, 33961781]; NSUN4 (BioGRID) [PMID 33961781]; NT5C2 (BioGRID) [PMID 33961781]; NVL (IntAct/BioGRID) [PMID 28514442, 33961781]; OASL (IntAct/BioGRID) [PMID 30833792, 33961781]; OGT (BioGRID) [PMID 32994395]; PARP1 (BioGRID) [PMID 35013556]; PDCD11 (IntAct/BioGRID) [PMID 28514442, 33961781]; PICK1 (IntAct/BioGRID) [PMID 32296183]; PLEKHA4 (BioGRID) [PMID 31091453]; PNMA8A (BioGRID) [PMID 33961781]; POP1 (IntAct/BioGRID) [PMID 28514442].
RRP8 interacts with POP7 (IntAct/BioGRID) [PMID 28514442]; PPAN (IntAct/BioGRID) [PMID 28514442, 33961781]; PPP4R3A (BioGRID) [PMID 33961781]; PRC1 (BioGRID) [PMID 31586073]; PRKRA (BioGRID) [PMID 33961781]; PRP4K (BioGRID) [PMID 33961781]; PRR11 (IntAct/BioGRID) [PMID 26186194, 28514442, 33961781]; PTPRB (BioGRID) [PMID 33961781]; PUM3 (IntAct/BioGRID) [PMID 28514442, 33961781]; PURG (BioGRID) [PMID 33961781]; RAB11A (IntAct/BioGRID) [PMID 29568061]; RAF1 (BioGRID) [PMID 36244648]; RARA (BioGRID) [PMID 26186194, 28514442, 33961781, 35271311]; RBM28 (IntAct/BioGRID) [PMID 28514442, 33961781]; RBM34 (IntAct/BioGRID) [PMID 28514442, 33961781]; RBM4 (IntAct/BioGRID) [PMID 28514442, 33961781]; RBM4B (BioGRID) [PMID 33961781]; RBMX2 (BioGRID) [PMID 33961781]; REXO4 (IntAct/BioGRID) [PMID 28514442, 33961781]; RFC1 (IntAct/BioGRID) [PMID 28514442, 33961781]; RFX1 (BioGRID) [PMID 33961781]; RFX2 (BioGRID) [PMID 33961781]; RNF2 (BioGRID) [PMID 24457600]; RPF1 (IntAct/BioGRID) [PMID 28514442, 33961781]; RPF2 (IntAct/BioGRID) [PMID 28514442, 33961781].
RRP8 interacts with RPL10A (IntAct/BioGRID) [PMID 28514442, 33961781]; RPL11 (BioGRID) [PMID 33961781]; RPL13 (BioGRID) [PMID 33961781]; RPL13A (BioGRID) [PMID 33961781]; RPL14 (IntAct/BioGRID) [PMID 26186194, 28514442, 33961781]; RPL15 (BioGRID) [PMID 33961781]; RPL17 (BioGRID) [PMID 33961781]; RPL18 (IntAct/BioGRID) [PMID 28514442, 33961781]; RPL18A (IntAct/BioGRID) [PMID 28514442, 33961781]; RPL19 (BioGRID) [PMID 33961781]; RPL23AP32 (BioGRID) [PMID 33961781]; RPL26L1 (IntAct/BioGRID) [PMID 28514442, 33961781]; RPL28 (IntAct/BioGRID) [PMID 28514442, 33961781]; RPL3 (IntAct/BioGRID) [PMID 28514442, 33961781]; RPL30 (IntAct/BioGRID) [PMID 28514442, 33961781]; RPL31 (BioGRID) [PMID 34079125]; RPL32 (IntAct/BioGRID) [PMID 28514442, 33961781]; RPL36 (BioGRID) [PMID 33961781]; RPL37A (IntAct/BioGRID) [PMID 28514442, 33961781]; RPL4 (IntAct/BioGRID) [PMID 28514442, 33961781]; RPL7A (IntAct/BioGRID) [PMID 28514442, 33961781]; RPL8 (IntAct/BioGRID) [PMID 26186194, 28514442, 33961781]; RPLP0 (IntAct/BioGRID) [PMID 28514442, 33961781]; RPS14 (IntAct/BioGRID) [PMID 28514442]; RPS24 (BioGRID) [PMID 34079125].
RRP8 interacts with RPS3A (BioGRID) [PMID 33961781]; RPS6 (IntAct/BioGRID) [PMID 29568061, 33961781, 34079125]; RPS8 (IntAct/BioGRID) [PMID 28514442]; RPS9 (BioGRID) [PMID 33961781]; RRP12 (IntAct/BioGRID) [PMID 28514442, 33961781]; RRP1B (IntAct/BioGRID) [PMID 28514442]; RSBN1 (IntAct/BioGRID) [PMID 28514442, 33961781]; RSL1D1 (BioGRID) [PMID 33961781]; RSL24D1 (IntAct/BioGRID) [PMID 28514442]; SCAF1 (IntAct/BioGRID) [PMID 28514442, 33961781]; SIRT1 (IntAct/BioGRID/HPRD) [PMID 18485871]; SIRT6 (BioGRID) [PMID 34244565]; SIRT7 (BioGRID) [PMID 22586326]; SNRNP70 (BioGRID) [PMID 29802200]; SPTY2D1 (IntAct/BioGRID) [PMID 28514442, 33961781]; SRBD1 (IntAct/BioGRID) [PMID 28514442, 33961781]; SRP14 (BioGRID) [PMID 33961781]; SRP68 (BioGRID) [PMID 35271311]; SRPK1 (IntAct/BioGRID) [PMID 32707033]; SRPK2 (IntAct/BioGRID) [PMID 32707033, 33961781]; SRPK3 (IntAct/BioGRID) [PMID 32707033]; SRSF1 (BioGRID) [PMID 33961781]; SRSF4 (BioGRID) [PMID 33961781]; SRSF5 (BioGRID) [PMID 33961781]; SRSF6 (BioGRID) [PMID 33961781].
RRP8 interacts with STAU1 (IntAct/BioGRID) [PMID 28514442, 29395067, 33961781]; SURF6 (BioGRID) [PMID 33961781]; SUV39H1 (IntAct/BioGRID/HPRD) [PMID 18485871]; SYK (IntAct/BioGRID) [PMID 32707033]; TAF1B (IntAct/BioGRID) [PMID 28514442, 33961781]; TAF1C (IntAct/BioGRID) [PMID 28514442, 33961781]; TAF1D (IntAct/BioGRID) [PMID 28514442, 33961781]; TBL2 (BioGRID) [PMID 33961781]; TBL3 (BioGRID) [PMID 33961781]; TENT4B (BioGRID) [PMID 33961781]; THAP11 (IntAct/BioGRID) [PMID 28514442]; TIPARP (BioGRID) [PMID 35439318]; TKTL2 (BioGRID) [PMID 33961781]; TPP2 (BioGRID) [PMID 33961781]; TRIM67 (BioGRID) [PMID 36215168]; TUT7 (IntAct/BioGRID) [PMID 28514442, 33961781]; URB1 (IntAct/BioGRID) [PMID 28514442, 33961781]; URB2 (IntAct/BioGRID) [PMID 28514442, 33961781]; USP39 (IntAct/BioGRID) [PMID 19615732]; UTP23 (BioGRID) [PMID 33961781]; WDR3 (IntAct/BioGRID) [PMID 28514442, 33961781]; WDR36 (BioGRID) [PMID 33961781]; WDR46 (BioGRID) [PMID 28514442, 33961781]; YTHDC2 (BioGRID) [PMID 33961781]; YY1 (BioGRID) [PMID 33961781].
RRP8 interacts with ZBTB47 (BioGRID) [PMID 33961781]; ZC3H10 (BioGRID) [PMID 33961781]; ZC3H3 (BioGRID) [PMID 33961781]; ZC3HAV1 (IntAct/BioGRID) [PMID 28514442, 33961781]; ZCCHC17 (IntAct/BioGRID) [PMID 28514442]; ZFP62 (IntAct/BioGRID) [PMID 28514442, 33961781]; ZNF184 (IntAct/BioGRID) [PMID 28514442, 33961781]; ZNF2 (IntAct/BioGRID) [PMID 28514442, 33961781]; ZNF263 (BioGRID) [PMID 32051553]; ZNF346 (BioGRID) [PMID 33961781]; ZNF467 (BioGRID) [PMID 33961781]; ZNF48 (IntAct/BioGRID) [PMID 28514442, 33961781]; ZNF512 (IntAct/BioGRID) [PMID 28514442, 33961781]; ZNF668 (IntAct/BioGRID) [PMID 28514442, 33961781]; ZNF689 (IntAct/BioGRID) [PMID 28514442]; ZNF71 (IntAct/BioGRID) [PMID 28514442, 33961781]; ZNF800 (IntAct/BioGRID) [PMID 28514442, 33961781].
RRP8 is in a complex with SIRT1 (IntAct) [PMID 14681455, 21471221]; SUV39H1 (IntAct) [PMID 14681455, 21471221].